regulatory ncRNA-mediated heterochromatin formation
Homo sapiens, Harmonizome dataset GO Biological Process Annotations 2025

Link: http://amigo.geneontology.org/amigo/term/GO:0031048
Set type: biological process
Association: gene-biological process associations from curated gene annotations
Measurement: association by literature curation

Genes (8):
EZH2, NRDE2, DNMT3A, RBM15, HNRNPU, ZNFX1, HNRNPK, ARB2A
